DisGeNET Gene-Disease Associations
Organism: Homo sapiens
Source: Harmonizome
Gene-disease associations sourced from curated repositories, GWAS catalogues, animal models and the scientific literature

OPRK1, PDYN (Opioid Use Disorder, Severe)
CDK4, EWSR1 (Non-Cutaneous Melanoma)
CCM2, PDCD10, RBM12, SMUG1 (Cerebral Venous Angioma)
ALK, CTR9, PHOX2B, PPP2R1A (Hereditary Wilms Tumor)
ATP7B (Mixed Demyelinating And Axonal Polyneuropathy)
CEBPA, FLT3, NPM1 (Adult Acute Myeloid Leukemia Without Maturation)
ARMH4, POMP, PSMA3, PSMB8, PSMB9 (Proteasome-Associated Autoinflammatory Syndrome)
ARSI, TSPO (Adult Separation Anxiety Disorder)
PRDX3, STS (Pre-Descemet'S Corneal Dystrophy)
POMC, PRKACA (Micronodular Adrenal Hyperplasia)
ABCC6 (Idiopathic Arterial Calcification Of Infancy)
ALB, CYP11B2, REN (High Renin Hypertension)
PAX8 (Malignant Placental Neoplasm)
F2R, THRB, TXNRD2 (Thyroid Hormone Resistance, Generalized, Autosomal Recessive)
FLNC, KIF20A, MYPN, TNNI3, TNNT2 (Other Restrictive Cardiomyopathy)
BCR, TWIST2 (Recurrent Adult Acute Lymphoblastic Leukemia)
AQP7, MC4R, NPC1, POMC, PROX1 (Adult-Onset Obesity)
AMBP (Acute Bacterial Skin And Skin Structure Infection)
AKT1, PIK3CA, PIK3CB, PIK3CD, PIK3CG (Cervical Clear Cell Adenocarcinoma)
ADM, IFNG, IL10, LCT (Retinal Necrosis Syndrome, Acute)
CDKN2A, KIT (Neurogenic Tumour)
ACVRL1, ENG (Gastrointestinal Telangiectasia; Telangiectasia affecting thegastrointestinal tract. (Human Phenotype Ontology, HP_0002604))
ERBB2, ERBB3 (Retroperitoneal Leiomyosarcoma)
ENPP1, SPP1 (Hypercementosis)
ABCC3 (Peripheral Neuroepithelioma Of Bone)
KIT, SST (Metastatic Gastrointestinal Stromal Tumor)
TNFRSF8 (Primary Cutaneous Gamma-Delta T-Cell Lymphoma)
MMP2, MMP24, PRKCA, TGFB1 (Renal Tubular Atrophy)
GC (Anteroseptal Myocardial Infarction)
MYF5, PHOX2A (Hypotropia)
